holo TFIIH complex (GO:0005675)
Caenorhabditis elegans, WormEnrichr library Coexpression Predicted GO Cellular Component 2018

Set type: genes predicted for the term from their co-expression with genes already linked to it

Genes (28):
tbg-1, nse-1, mei-1, tsp-12, mre-11, top-3A, rpb-3, dscc-1, nasp-2, rad-51, tdpt-1, com-1, htp-3, tbp-1, mut-7, exo-3, asfl-1, wee-1.3, gld-3, cdk-1, plk-1, shq-1, such-1, tim-1, wdr-4,
ess-2, dsb-2, snpc-1.2
